Organism: Homo sapiens
Source: DisGeNET, all sources
Class: Disease or Syndrome

Score 0.3 or more (1):
- DYSF (dysferlin)

Score below 0.1, mostly text-mined (6):
ANO5 ADD2 CAPN3 DCTN1 PROM1 PARVB

Disease: Miyoshi myopathy
UMLS: C1850808
